Organism: Rattus norvegicus
Source: Alliance of Genome Resources disease annotations
Evidence codes: IEA electronic annotation

Associated genes (1):
- Traf3 (Tnf receptor-associated factor 3): implicated via orthology, IEA based on TRAF3 (Hsa)

Disease: immunodeficiency 132A
A primary immunodeficiency disease that is characterized by increased susceptibility to infection with certain pathogens and that has material basis in heterozygous dominant-negative mutation in the TRAF3 gene on chromosome 14q32.
Identifier: DOID:0061101
Synonyms: Herpes Simplex Encephalitis 3; IIAE5; IMD132A; TRAF3 HAPLOINSUFFICIENCY
Parent terms: is a autosomal dominant disease; is a primary immunodeficiency disease; is a Herpes Simplex Encephalitis
